Breast_Kote-Jarai06_200genes_BCRA2
Homo sapiens, GeneSigDB

Table 2B (Top 200 BRCA2 genotype predictor genes: SVM)

Tissue: Breast
Study organism: Human
Platform: Custom cDNA Array
Source paper: PMID 16818684, Table2b1

Genes (178):
ABCB8 AC004381.6 AC022415.5 ADGRL1 AKAP10 APOC1 APOH ARMC7 ATG13 ATP5MG BAZ2B BCAS3 C19orf25 CDKN1B CFAP68 CLASP2 CLPP CNNM3 CNNM4 CNTFR COG7 COMMD5 COX5B COX6C CR1
CR1L CREB3L2 CSGALNACT1 CYCS CYP3A7 DCAF12 DCAF15 DCTPP1 DECR2 DGAT2 DHX29 DMAC2 DNAJC30 DPM3 DUSP14 DVL3 E2F3 EBF1 EDC4 EFEMP1 EIF4EBP2 ENC1 ENTREP3 FAM193B FAR1
FBN2 FBRS FBXO22 FOS FSD1L FXN GDF15 GEMIN4 GLCCI1 GLDC GLIPR1 GLTP GMPR2 GNPAT GRK6 GSTZ1 H2BC5 HDHD3 HECTD1 HJURP ING3 INPP4A INSR IPO4 ITFG1
IVD KCNAB2 KDELR3 KIF1B KIF22 KLHL27 KMT2D KRT14 LAS1L LFNG LGMN LRP11 LRRC61 LRRFIP1 LRRIQ3 LUC7L2 MDC1 MFN1 MLXIP MOCS3 MOSPD2 MOXD1 MRPL19 MRPL28 MTARC1
MTHFR MTREX MYORG NAA40 NACC2 NDUFC1 NDUFV2 PABPN1 PAFAH1B3 PBX1 PDE2A PDHA1 PGD PIM1 PLSCR3 POLB POLE4 POR PPP1R26 PPP2R5B PRKCB PSRC1 PTDSS2 PTPRN2 PUF60
RARRES2 RASSF5 RGS14 RHOBTB1 RHOH RNASET2 RNF113A RNF32-DT RNPS1 RP5-1187M17.10 RPRD2 SEC13 SEC24C SETMAR SFXN2 SGSM3 SH3RF1 SHMT2 SLC25A5 SLC35A5 SLC7A2 SMAP2 SMARCA4 SMURF2 SNAP29
SNAP47 SNTA1 SOX10 SPATS2L STAP2 TAF6 TAMM41 TAOK2 TBC1D10B TBC1D7 TCN2 TGFA TMEM63A TRIM11 UBE2G2 UFL1 UNC119 UNKL UPF3A URB1-DT VPS72 WDR26 YPEL4 ZBTB9 ZMYM3
ZMYND8 ZNF347 ZNF384
